muscular dystrophy-dystroglycanopathy (congenital with impaired intellectual development), type B, 2
Homo sapiens, GenCC gene-disease validity submissions

Identifier: MONDO:0013160

Genes (1):
- POMT2 (protein O-mannosyltransferase 2): moderate (autosomal recessive, Ambry Genetics)
